Set: negative regulation of telomerase activity
Species: Homo sapiens
Database: Harmonizome dataset GO Biological Process Annotations 2023
Description: Any process that stops or reduces the activity of the enzyme telomerase, which catalyzes of the reaction: deoxynucleoside triphosphate + DNA(n) = diphosphate + DNA(n+1). (Gene Ontology, GO_0051974)
Link: http://amigo.geneontology.org/amigo/term/GO_0051974
Set type: biological process
Association: gene-biological process associations from curated gene annotations
Measurement: association by literature curation

Genes (10):
ERCC4, GDF1, MEN1, PARP3, PIF1, PINX1, POT1, SRC, TERF1, TP53
